Organism: Homo sapiens
Source: Harmonizome dataset GO Biological Process Annotations 2023
Set type: biological process
Association: gene-biological process associations from curated gene annotations
Measurement: association by literature curation

Genes (29):
- APOE (apolipoprotein E)
- C1QTNF1 (C1q and TNF related 1)
- CELA2A (chymotrypsin like elastase 2A)
- F2 (coagulation factor II, thrombin)
- FCER1G (Fc epsilon receptor Ig)
- FLNA (filamin A)
- FUNDC2 (FUN14 domain containing 2)
- GNAQ (G protein subunit alpha q)
- GP1BA (glycoprotein Ib platelet subunit alpha)
- GP1BB (glycoprotein Ib platelet subunit beta)
- GP5 (glycoprotein V platelet)
- GP9 (glycoprotein IX platelet)
- JAK2 (Janus kinase 2)
- LYN (LYN proto-oncogene, Src family tyrosine kinase)
- NOS3 (nitric oxide synthase 3)
- NRG1 (neuregulin 1)
- PDGFA (platelet derived growth factor subunit A)
- PDGFB (platelet derived growth factor subunit B)
- PDGFRA (platelet derived growth factor receptor alpha)
- PLA2G4A (phospholipase A2 group IVA)
- PLEK (pleckstrin)
- PRKCA (protein kinase C alpha)
- PRKCQ (protein kinase C theta)
- SELP (selectin P)
- SYK (spleen associated tyrosine kinase)
- TEC (tec protein tyrosine kinase)
- THBD (thrombomodulin)
- TLR4 (toll like receptor 4)
- TXK (TXK tyrosine kinase)

Gene list: regulation of platelet activation
Any process that modulates the rate or frequency of platelet activation. Platelet activation is a series of progressive, overlapping events triggered by exposure of the platelets to subendothelial tissue. (Gene Ontology, GO_0010543)
Link: http://amigo.geneontology.org/amigo/term/GO_0010543
